Organism: Homo sapiens
Source: ChEA3 tissue library, muscle
Content: genes co-expressed with the factor in samples of this tissue

Co-expressed genes (300):
RPSAP36 ZNF708 RP11-767N6.2 NDE1P2 RP11-216N14.7 AL023875.1 ZNF90P3 CAP2P1 BNIP3P37 ZNF157 HSP90AB4P NBPF2P HMGB1P39 RP11-275F13.3 ATP1B1P1 AF111168.1 RPL10AP1 NOTO NPM1P8 BMS1P10 TNPO1P1 SMG1P6 DBIL5P2 RP4-682C21.2 RP11-1348G14.1
GGNBP1 EIF4BP5 RP11-294O2.1 GAPDHP61 AC064850.4 NPM1P29 RPSAP21 HSP90B2P DLEC1 CTD-2270N23.1 ECT2L RPSAP6 RP11-618N24.1 EEF1B2P7 NPM1P25 HMGB1P14 RP11-328C8.2 RPL23AP18 RP11-570L14.1 TPT1P12 NDUFA9P1 OR4F13P CIBAR1P2 COX6B2 BTF3P12
RPL7AP60 SPATA31A7 ZNF254 NPM1P27 BMS1P8 RP11-144C15.2 ZNF141 HADHAP1 AC017035.2 UBE3AP2 RP5-875O13.6 SPATA31C1 SEC14L1P1 RPL5P24 SLC25A3P2 RPL5P23 GRAMD4P7 TPT1P10 CTD-2561J22.2 HSPD1P16 RPL7P7 RP11-259P15.3 EEF1B2P4 CCDC27 SDR16C6P
NPM1P37 RP11-295P9.2 RPL5P4 RPSAP47 TFF2 HMGB1P11 IPO8P1 CFHR3 AC105339.1 RP11-346M5.1 RP11-583F2.1 HNRNPA1P53 TPT1P14 HMGB1P3 CCT8P1 RP1-145M24.1 RP11-364B6.2 HNRNPA1P35 XKR5 TNPO1P2 GAPDHP76 AC111200.2 ATP5PDP4 ATP5F1AP3 FFAR1
SERBP1P5 EEF1A1P30 RP11-280O24.3 RPL9P31 RPL24P7 ZNF43 EEF1GP3 HERC2P10 RP11-480I12.9 AC027612.3 GTF2IP5 TPM3P6 ZNF595 RP11-439L8.2 ATP5F1AP2 RPL23AP64 RPL7AP30 PMCHL1 INSL3 EIF4A2P3 RPL23AP58 TAS2R4 AP000687.1 RP11-467H10.1 CH17-260O16.1
RPL5P30 HSPA8P14 TPM4P1 HNRNPA1P14 SERBP1P6 SKP1P1 ZNF257 AC010412.1 AC022405.1 RP4-814D15.2 HNRNPLP2 GAPDHP70 HMGB1P31 ZNF876P RPL6P29 PRDX3P1 UBBP2 RPL4P6 RP11-278C7.1 CTC-543D15.1 RP11-133N21.7 MKRN9P SUCLA2P1 AC017081.1 AC017081.3
AC010240.2 RP11-438L7.3 ST13P13 RP11-379K17.5 RPS7P11 YWHAEP5 HMGB1P8 GAPDHP73 RP11-643G16.4 PEAK3 RPS7P7 AMD1P4 RP11-577H5.1 HSPA8P4 AARD AP006285.1 AP006285.2 GAPDHP72 RP11-52B19.10 RP11-64K7.1 AKR1D1 TPT1P5 RP11-378G13.2 RPL19P20 RPL7P52
OBSCN-AS1 RP4-764D2.1 AC139143.2 HNRNPA1P70 BMS1P15 DDI2 GAPDHP25 AC026248.1 RP11-744H18.1 RPL23AP32 RPL5P29 RPL21P135 RP11-507E23.1 RPL10L STMND1 CYP21A2 TMEM78 TPT1P4 HNRNPA1P50 CTA-351J1.1 ACTG1P10 PADI1 ST13P5 AC000089.3 PRLHR
RPS14P8 RPS4XP1 KLK10 ADGRE4P CTD-2010I16.1 EEF1A1P32 UGT2B15 RPS4XP14 ALDOAP2 GAPDHP69 GOT2P2 EEF1GP5 ZNF208 ZNF681 EEF1B2P1 RP11-1H15.1 CH17-12M21.1 RPL10AP6 RP11-281O15.7 ZNF486 CYCSP45 ACOXL CASP16P HSPA8P1 EEF1A1P25
RPL7P11 YBX1P10 ZNF138 ACTG1P12 GOT2P3 GAPDHP46 ADAM3A AC019181.3 LA16C-3G11.7 RP11-33O4.2 HSPA8P9 PARP1P1 TPI1P3 EEF1B2P3 TERB1 NPIPB6 PSMC1P2 HSPB9 RP11-516A11.1 NBPF7P ACTG1P21 RP11-75L1.2 GAPDHP74 RPL13AP3 HNRNPA1P16
GPR26 EIF3EP1 RP11-299L17.1 ZNF682 EEF1A1P14 MYL10 VWFP1 RP11-553P9.1 ACTG1P14 RP11-927P21.5 SLAMF6 RPSAP18 GAPDHP65 RPL23AP48 AC009245.3 MS4A10 RP11-146N23.1 TMSB4Y HNRNPKP1 ST13P15 RPL13AP6 SH2D6 HSPA9P1 NPIPA3 ZNF85
ABCC11 TPT1P9 HSPD1P11 ANKRD62 KCNAB3 HSPD1P1 RPSAP14 NPM1P26 HSPA8P5 VMAC EEF1A1P19 PRAM1 RP11-345J13.1 FTH1P7 RP11-228M15.1 TRMT10B RPS11P5 ALDOAP1 RPL23AP34 HSPA8P8 FTH1P4 RGPD3 DIRAS2 RP11-297L17.6 RP3-403A15.5

Transcription factor: ZNF737 (zinc finger protein 737)
